PMC2658537__F1
Homo sapiens, Harmonizome dataset PFOCR Pathway Figure Associations 2024

Sample signalling scheme showing pathways known to be active in melanoma (Pathway Figure Optical Character Recognition, )

Study: PMC2658537
Link: https://pfocr.wikipathways.org/figures/PMC2658537__F1.html
Set type: pathway
Association: protein-pathway associations extracted from figures in published literature
Measurement: association by literature curation

Genes (7):
MTOR, BRAF, BAD, TSC2, RICTOR, PTEN, TSC1
